# ZNF518B (zinc finger protein 518B)

Organism: Homo sapiens
Source: ChEA3 tissue library, other lower GI
Content: genes co-expressed with the factor in samples of this tissue

Co-expressed genes (300):
ZNF644, CAND1, ACAP2, ATP7A, ZZZ3, RLIM, SNX13, MIB1, DICER1, MED13, STAG1, PDS5A, UBE3A, RLF, ARHGAP5, ZDBF2, LATS1, ARID2, HCFC2, XPO4, RNF169, PPIP5K2, ZNF12, BRWD3, MAP2K4,
SAMTOR, SMAD4, NHLRC2, MEX3C, DYRK1A, SP3, ARL5A, EPC2, KLHL15, KLF12, ZNF148, TBL1XR1, TOPBP1, SOS2, N4BP2, CDK17, ATF7IP, LRP6, TRAPPC11, ATE1, PGAP1, PIK3CA, ARL5B, ZYG11B, AQR,
BMPR1A, LTN1, PPP6R3, LNPK, DMXL1, RICTOR, BLTP3B, LNPEP, ZFR, SMAD5, UBR3, BRAF, RAB3GAP2, LIN7C, RBM12, CEP120, ZC3H11A, RAP2A, DENND4C, HNRNPLL, PTAR1, MED23, MKLN1, SMCHD1, RC3H1,
LIN54, SCYL2, ZNF484, ICE1, RPS6KC1, RBM27, POU2F1, RO60, UBR1, ARHGAP12, UBE4A, PYGO1, ERBIN, RB1CC1, PJA2, ATF2, STRN, MAP3K7, RHOT1, RIF1, TRAPPC8, KITLG, HACE1, MATR3, PANK3,
BMPR2, LEMD3, SOS1, KLHL11, FEM1B, ZMYM2, ZNF235, PTBP2, STAG2, CHD1, OPA1, ZBTB44, ZBTB41, SMARCAD1, SPAST, APAF1, SPRED1, NCKAP1, NUP58, ANKRD50, SENP6, RP11-536C10.3, NCBP1, WAPL, TPP2,
CLASP2, RYK, TNPO1, ATP11C, ZBTB37, FBXO30, CLOCK, CSDE1, PRKCI, TRPM7, BRWD1, ZFYVE9, WDFY1, PIK3C2A, CCDC88A, FBXL4, HECTD2, MARCHF7, FRS2, TENT2, HECTD1, ATG2B, RASA1, LIFR, CUL3,
NEDD1, WDR36, ZNF678, BLTP1, HYCC1, PTPN4, ATP11B, DOP1A, ZNF17, SEC24B, DIS3, ZNF638, PHC3, CAPN7, FER, GPAM, ZNF227, MRPS30, NEK7, ZFX, DCLRE1A, TMEM168, ARHGAP19, FNIP1, GNA13,
ZNF45, RAPGEF2, UBA6, ZNF776, TOGARAM1, SCAF8, KPNA4, ST6GALNAC3, RAB22A, RFX7, EEIG2, BTBD1, MAPK8, QSER1, USP37, RALGPS2, DCP2, AKAP11, ZFP1, INPP5F, USP33, SACS, AFF4, NUP133, FBXO38,
ZFP62, ZNF207, ZBED6, PCNX4, PLEKHA8, SP4, TRIM33, VPS54, APC, ZBTB11, SMARCA5, AHCTF1, MTMR6, RELCH, KIF5B, AGTPBP1, TMEM106B, RTTN, MON2, PPP1R12A, MALT1, EIF4B, PKN2, KIDINS220, CASD1,
TASOR, IPO11, SLC35F5, ZNF594, DZIP3, MSH6, RNF38, PPM1A, REPS1, DCUN1D1, GPSM2, ZNF451, PHF20L1, PTPRG, SCFD1, PHF3, OSBPL8, RAPGEF6, OTULIN, HAUS6, CACNA2D1, TNKS, MORC3, G3BP1, ZNF354C,
TBC1D23, MPDZ, USP24, SLC71A1, DNA2, USP38, MAP4K3, COPB1, CEP170, ZNF697, LRRC40, TMTC3, ATAD2B, MANEA, RC3H2, BIVM-ERCC5, TBC1D9, NCOA2, PIK3C3, GSK3B, ZNF780B, GPR180, DIP2B, SLC35A5, RBL1,
YES1, NRAS, UHRF2, BRD10, ARFGEF1, TNKS2, MYO1B, EXOC2, INTS6L, CDK14, CCDC50, ZDHHC21, FBXO3, INTS8, ZIK1, WASHC4, ITCH, RALGAPA1, CACUL1, UBTD2, FOXN2, CPSF6, RABEP1, SLC30A7, CDK13
